EBV LMP1 signaling
Homo sapiens, miEAA, miRPathDB WikiPathways mature

microRNAs (27):
hsa-miR-1244, hsa-miR-125a-5p, hsa-miR-132-3p, hsa-miR-139-5p, hsa-miR-143-3p, hsa-miR-146a-5p, hsa-miR-146b-5p, hsa-miR-17-5p, hsa-miR-193a-3p, hsa-miR-199a-5p, hsa-miR-200c-5p, hsa-miR-203a-3p, hsa-miR-214-3p, hsa-miR-23a-3p, hsa-miR-34a-5p, hsa-miR-378a-3p, hsa-miR-451a, hsa-miR-4677-3p, hsa-miR-4703-3p, hsa-miR-499a-3p, hsa-miR-499b-3p, hsa-miR-550a-3p, hsa-miR-6853-5p, hsa-miR-6883-3p, hsa-miR-892b,
hsa-miR-9-3p, hsa-miR-98-5p
